Organism: Saccharomyces cerevisiae
Source: YeastEnrichr library GO Molecular Function 2018
Set type: genes annotated to a Gene Ontology molecular function

Genes (54):
ACO1, ASM4, CDC45, DLS1, DMC1, DPB2, DPB3, DPB4, EST1, GIS2, HNT3, HSP60, ISW2, LAP3, MCM10, MCM2, MCM4, MCM5, MCM7, MGM101, MHR1, MLH1, MLH2, MLH3, MSH2,
MSH3, NUP53, PIF1, PIM1, PMS1, POL2, PRI1, PRI2, RAD1, RAD10, RAD18, RAD2, RAD34, RAD4, RAD51, RAD57, RAD6, RFA1, RFA2, RIM1, RMI1, RPB4, RPB7, SIR3, SLD2,
SMC5, TDP1, TFA1, TFA2

Gene list: single-stranded DNA binding (GO:0003697)
